eve (even skipped)
Drosophila melanogaster, TFLink, small-scale evidence

Targets (7):
- abd-A (abdominal A): DNase I footprinting,inferred by curator [ORegAnno,REDfly]; PMID 20965965, 10644409, 26578589
- en (engrailed): DNase I footprinting,inferred by curator [ORegAnno,REDfly]; PMID 2895896, 20965965, 26578589
- eve (even skipped): DNase I footprinting,inferred by curator [ORegAnno,REDfly]; PMID 2895896, 20965965, 26578589, 1671662
- gsb (gooseberry): DNase I footprinting,inferred by curator [ORegAnno,REDfly]; PMID 10885752, 26578589, 20965965
- PCNA (Proliferating cell nuclear antigen): DNase I footprinting,inferred by curator [ORegAnno,REDfly]; PMID 20965965, 1968224, 26578589
- tin (tinman): DNase I footprinting,inferred by curator [ORegAnno,REDfly]; PMID 20965965, 26578589, 9362473
- Ubx (Ultrabithorax): DNase I footprinting,inferred by curator [ORegAnno,REDfly]; PMID 20965965, 26578589, 2569362
